# Crohn Disease

Organism: Homo sapiens
Source: Harmonizome dataset CTD Gene-Disease Associations
Set type: disease
Association: gene-disease associations by manual literature curation
Measurement: association by literature curation

An intestinal disease that involves inflammation located_in intestine. (Human Disease Ontology, DOID_8778)

Genes (43):
CIBAR2 NCF4 NOD2 CCL2 BACH2 CRP ATG16L1 FN1 HLA-DRB1 ADIPOQ PPARG PPARA TLR9 TLR4 IL6 NKX2-3 DNMT3A FPR2 NR1H4 VTN IL2RA LEP TNF SLC11A1 IRGM
IL10 DENND1B IGF1 TAGAP FUT2 SMAD3 IL12B TYK2 ERAP2 IL23R NLRP3 IFNG CCNY PTPN2 GPBAR1 MST1 PHOX2B IL4

Link: http://ctdbase.org/detail.go?type=disease&acc=MESH:D003424
